Organism: Homo sapiens
Source: Probes & Drugs

Targets (16):
- P2RY12 (purinergic receptor P2Y12): antagonist; biochemical pActivity 5.62; drug target
- AR (androgen receptor): biochemical pActivity 5.29
- KCNH2 (potassium voltage-gated channel subfamily H member 2): biochemical pActivity 4.58
- PTGS1 (prostaglandin-endoperoxide synthase 1): biochemical pActivity 4.56
- OPRK1 (opioid receptor kappa 1): biochemical pActivity 4.83
- CHRM2 (cholinergic receptor muscarinic 2): cellular pActivity 4.57
- OPRM1 (opioid receptor mu 1): biochemical pActivity 4.89
- HTR2A (5-hydroxytryptamine receptor 2A): cellular pActivity 4.8
- NR1I2 (nuclear receptor subfamily 1 group I member 2): biochemical pActivity 4.8
- DRD1 (dopamine receptor D1): cellular pActivity 4.72
- ABCB11 (ATP binding cassette subfamily B member 11): biochemical pActivity 4.4; cellular pActivity 4.14
- HTR2B (5-hydroxytryptamine receptor 2B): cellular pActivity 5.7
- ADRA2A (adrenoceptor alpha 2A): cellular pActivity 4.96
- CYP2B6 (cytochrome P450 family 2 subfamily B member 6): biochemical pActivity 6.3
- SLC6A4 (solute carrier family 6 member 4): cellular pActivity 6.38
- CYP2C19 (cytochrome P450 family 2 subfamily C member 19): biochemical pActivity 4.84

Compound: clopidogrel
